Gene set: DIMETHYLADENINE
Species: Homo sapiens
Database: Harmonizome dataset DGIdb Drug Targets 2026
Link: https://dgidb.org/results?searchType=drug&searchTerms=DIMETHYLADENINE
Set type: drug
Association: protein-drug associations by data aggregation and curation
Measurement: association by data aggregation

Genes (9):
- MARK2 (microtubule affinity regulating kinase 2)
- PRKACA (protein kinase cAMP-activated catalytic subunit alpha)
- MARK3 (microtubule affinity regulating kinase 3)
- PDPK1 (3-phosphoinositide dependent protein kinase 1)
- RPS6KA3 (ribosomal protein S6 kinase A3)
- PRKCD (protein kinase C delta)
- CHEK2 (checkpoint kinase 2)
- CHEK1 (checkpoint kinase 1)
- AURKA (aurora kinase A)
